Organism: Homo sapiens
Source: GenCC gene-disease validity submissions

Genes (1):
- TLR7 (toll like receptor 7): limited (unknown, Labcorp Genetics (formerly Invitae)) PMID:32706371; moderate (x-linked, PanelApp Australia) PMID:32706371 PMID:35477763

Disease: immunodeficiency 74, COVID-19-related, X-linked
Identifier: MONDO:0026767
